Organism: Homo sapiens
Source: Harmonizome dataset KEGG Pathways
Set type: pathway
Association: protein-pathway associations from curated pathways
Measurement: association by literature curation

Genes (99):
AKT1 AKT2 AKT3 CASP8 CCL3 CCL4 CCL5 CD14 CD40 CD80 CD86 CHUK CXCL10 CXCL11 CXCL9 FADD FOS IFNA1 IFNA10 IFNA13 IFNA14 IFNA16 IFNA17 IFNA2 IFNA21
IFNA4 IFNA5 IFNA6 IFNA7 IFNA8 IFNAR1 IFNAR2 IFNB1 IKBKB IKBKE IKBKG IL12A IL12B IL1B IL6 IRAK1 IRAK4 IRF3 IRF5 IRF7 JUN LBP LY96 MAP2K1 MAP2K2
MAP2K3 MAP2K4 MAP2K6 MAP2K7 MAP3K7 MAP3K8 MAPK1 MAPK10 MAPK11 MAPK12 MAPK13 MAPK14 MAPK3 MAPK8 MAPK9 MYD88 NFKB1 NFKB2 NFKBIA PIK3CA PIK3CB PIK3CD PIK3CG PIK3R1 PIK3R2
PIK3R3 PIK3R5 RAC1 RELA RIPK1 SPP1 STAT1 TBK1 TICAM1 TICAM2 TIRAP TLR1 TLR2 TLR3 TLR4 TLR5 TLR6 TLR7 TLR8 TLR9 TNF TOLLIP TRAF3 TRAF6

Set: toll like receptor signaling pathway
Any series of molecular signals generated as a consequence of binding to a toll-like receptor. Toll-like receptors directly bind pattern motifs from a variety of microbial sources to initiate innate immune response. (Gene Ontology, GO_0002224)
